Organism: Sus scrofa
Source: Gene Ontology annotations
Aspect: molecular function
Evidence codes: IBA biological aspect of ancestor; IEA electronic annotation

Genes annotated directly (1):
- IL12B (interleukin 12B): enables, IBA; IEA

GO term: interleukin-12 alpha subunit binding
Binding to the alpha subunit of interleukin-12.
Identifier: GO:0042164
Synonyms: CLMFp35 binding; IL-12A binding; IL-12p35 binding; NKSFp35 binding
Parent terms: is a interleukin-12 binding
